Gene set: NuA4/Tip60-HAT complex A
Species: Homo sapiens
Database: Harmonizome dataset CORUM Protein Complexes
Link: http://mips.helmholtz-muenchen.de/genre/proj/corum/complexdetails.html?id=798
Set type: protein complex
Association: protein-protein complex associations from curated complexes
Measurement: association by literature curation

Genes (15):
ACTL6A, BRD8, DMAP1, EP400, EPC1, EPC2, ING3, KAT5, MEAF6, MORF4L1, MRGBP, RUVBL1, RUVBL2, TRRAP, YEATS4
